# PMC2920202__F2

Organism: Homo sapiens
Source: Harmonizome dataset PFOCR Pathway Figure Associations 2024
Set type: pathway
Association: protein-pathway associations extracted from figures in published literature
Measurement: association by literature curation

Spatial-temporal signals determine the fate of activated CD8+ T cells (Pathway Figure Optical Character Recognition, )

Genes (8):
CD70 CD2 EOMES ID2 CD27 IL15 CD4 CD40

Study: PMC2920202
Link: https://pfocr.wikipathways.org/figures/PMC2920202__F2.html
